PD233388
Homo sapiens, Probes & Drugs

Targets (7):
- HPGD (15-hydroxyprostaglandin dehydrogenase): biochemical pActivity 6.05
- TSHR (thyroid stimulating hormone receptor): biochemical pActivity 5.2
- MAPK1 (mitogen-activated protein kinase 1): biochemical pActivity 4.6
- RORC (RAR related orphan receptor C): biochemical pActivity 4.45
- FTL (ferritin light chain): biochemical pActivity 4.8
- LEF: biochemical pActivity 4.8
- ALDH1A1 (aldehyde dehydrogenase 1 family member A1): biochemical pActivity 6.3
